GO term: interleukin-6 receptor binding
Species: Canis lupus familiaris
Database: Gene Ontology annotations
Description: Binding to an interleukin-6 receptor.
Identifier: GO:0005138
Parent terms: is a cytokine receptor binding; is a growth factor receptor binding
Aspect: molecular function
Evidence codes: IEA electronic annotation

Genes annotated directly (4):
- IL6R (interleukin 6 receptor): contributes to, IEA
- ERAP1 (endoplasmic reticulum aminopeptidase 1): enables, IEA
- IL6 (interleukin 6): enables, IEA
- PYCARD (PYD and CARD domain containing): enables, IEA
